susceptibility to natural killer cell mediated cytotoxicity
Danio rerio, Gene Ontology annotations

The process of causing a cell to become susceptible to natural killer cell mediated cytotoxicity.

Identifier: GO:0042271
Synonyms: susceptibility to natural killer cell mediated cell death; susceptibility to natural killer cell mediated cell killing; susceptibility to NK cell mediated cell death; susceptibility to NK cell mediated cell killing; susceptibility to NK cell mediated cytolysis; susceptibility to NK cell mediated cytotoxicity
Parent terms: is a positive regulation of natural killer cell mediated cytotoxicity
Aspect: biological process
Evidence codes: IBA biological aspect of ancestor

Genes annotated directly (1):
- cadm1a (cell adhesion molecule 1a): involved in, IBA
